Set: ALW-II-49-7
Species: Homo sapiens
Database: KEA3, KinomeScan library
Content: kinases bound by a drug in KINOMEscan assays

Kinases bound (29):
- MK14
- FRK (fyn related Src family tyrosine kinase)
- EPHB4 (EPH receptor B4)
- NTRK3 (neurotrophic receptor tyrosine kinase 3)
- LYN (LYN proto-oncogene, Src family tyrosine kinase)
- MAP3K20 (mitogen-activated protein kinase kinase kinase 20)
- EPHB2 (EPH receptor B2)
- NTRK2 (neurotrophic receptor tyrosine kinase 2)
- EPHA4 (EPH receptor A4)
- EPHA8 (EPH receptor A8)
- BRAF (B-Raf proto-oncogene, serine/threonine kinase)
- DDR2 (discoidin domain receptor tyrosine kinase 2)
- EPHB1 (EPH receptor B1)
- TNNI3K (TNNI3 interacting kinase)
- ABL1 (ABL proto-oncogene 1, non-receptor tyrosine kinase)
- CSF1R (colony stimulating factor 1 receptor)
- CDK19 (cyclin dependent kinase 19)
- EPHA2 (EPH receptor A2)
- LCK (LCK proto-oncogene, Src family tyrosine kinase)
- ABL2 (ABL proto-oncogene 2, non-receptor tyrosine kinase)
- EPHA3 (EPH receptor A3)
- PGFRA
- VGFR1
- EPHB3 (EPH receptor B3)
- DDR1 (discoidin domain receptor tyrosine kinase 1)
- EPHA5 (EPH receptor A5)
- PGFRB
- KIT (KIT proto-oncogene, receptor tyrosine kinase)
- RAF1 (Raf-1 proto-oncogene, serine/threonine kinase)
